Organism: Candida tropicalis MYA-3404
Source: Gene Ontology annotations
Aspect: biological process
Evidence codes: IEA electronic annotation

Genes annotated directly (2):
- DAD2 (Dad2p): acts upstream of or within, IEA
- IPL1 (aurora kinase): acts upstream of or within, IEA

Further genes annotated to more specific terms (1):
SGO1

GO term: attachment of spindle microtubules to kinetochore
The process in which spindle microtubules become physically associated with the proteins making up the kinetochore complex.
Identifier: GO:0008608
Synonyms: attachment of spindle microtubules to chromosome; kinetochore-microtubule attachment; microtubule anchoring at kinetochore; spindle chromosome attachment; spindle kinetochore attachment
Parent terms: is a cell cycle process; part of metaphase chromosome alignment
Child terms with annotated genes: sister chromatid biorientation (1)
